SRF (serum response factor)
Homo sapiens, ChEA3 tissue library, breast

Content: genes co-expressed with the factor in samples of this tissue

Co-expressed genes (300):
ZYX, CIC, CDC42EP1, SCAP, SKI, MAP1S, MYH9, CX3CL1, GNA11, SUN2, IRF2BP1, CSRP1, BAG6, PLEKHM2, LRP5, ARID5A, STRN4, TRIM8, DAB2IP, MED16, NCOR2, FZR1, ZNF865, VPS51, GSK3A,
SCAF1, PTPN23, ZNF628, WDTC1, FZD7, RAPGEF1, FKBP8, POLRMT, USP19, RAB11FIP5, TICAM1, ZNF777, ACTN4, BAP1, PIP5K1C, LTBP4, RP11-958N24.1, ECE1, CHERP, TFE3, RAB11B, ERF, MAP3K11, EGR1, RUSC2,
LMOD1, NELFB, SH3GL1, APBB1, ATG2A, AP5B1, WDR81, IP6K1, MYO1C, SBNO2, ACTA2, LRP10, PRAG1, TAB1, SYNM, ZDHHC1, MIDN, ZC3H7B, RNH1, ZBTB47, STK40, BTBD2, PCIF1, AL513122.2, FOSL2,
ACTR1B, AGAP3, FBXL14, ZNF219, CBX7, WIZ, MOCS1, MEX3D, TGFB1I1, SORBS3, PRRC2A, CAMTA2, SP2, RAVER1, BCAR1, DGCR2, LRP3, DAPK3, LZTS2, ADD1, ARMC5, ATN1, DUSP8, FLNA, LMNA,
BOK, WDR6, MYH11, ARHGEF40, AGRN, CASKIN2, SIX5, EGR2, MBD3, ADGRA2, VARS1, CNN1, NR4A1, PLEKHA4, INTS1, LIMS2, ABL1, LTBP3, KLHL29, ZNF358, ARHGDIA, PRX, NES, DHX30, AHDC1,
PHRF1, SELENON, CTIF, HCFC1, JUN, SYNPO, NFIC, CSNK1G2, PKD1P1, LAMB2, RASIP1, RAB3IL1, TESK1, ARHGEF10L, AMOTL2, FURIN, FBXW5, PPM1F, HSPG2, STAC2, ZBTB22, PPAN-P2RY11, MINK1, MAP3K6, MAFK,
C17orf107, CYB5R3, TMEM184B, TPPP, ARHGEF17, SF3A2, RAB43, GLIS2, ATP13A2, RALGDS, TNXB, TSSC4, DCHS1, FOXP4, ABHD17A, ZBTB4, HDAC5, ZNF282, ZBTB45, CCDC97, HECTD3, CEP170B, EFS, PSKH1, TAGLN,
IRS2, ADCY3, SLC39A13, SAMD4B, CAVIN1, FIZ1, NEURL4, KLHL21, EGR3, PKN3, NISCH, LLGL1, MIER2, SOCS3, SLC35A4, FPGS, DCTN1, PKN1, ITPKC, STAT5A, NUCB1, AQP1, CDC42EP2, TNS2, SLC25A23,
RAI1, KLC2, TNS1, PPARD, PDLIM7, STK11, SOX10, GIT1, ACTN1, PNPLA2, MAPK7, LTBP2, TLE2, NR1H2, ZNF574, TEAD3, MED25, CCN1, MAP2K7, SLC25A25, TRABD2B, PTPRF, CAPNS1, HSF1, IFRD2,
ZNF598, PHETA1, GNAI2, THBD, PAK4, PLD3, NOTCH3, BET1L, TLN1, ARAP3, NACAD, RERE, PPP1R12C, WDR24, OBSL1, AP3D1, TNPO2, MLLT1, MFGE8, PKD1, TBKBP1, NGFR, SCAMP4, SCRN2, INPP5E,
ARVCF, NDRG2, ARHGAP23, PNMA8B, ZNF853, DENND2B, MGAT1, XAB2, PTBP1, AP2A1, RTL5, UBALD1, TMEM259, NCKAP5L, RNF31, RP11-1212A22.1, HDAC7, MCAM, PCBP4, ADAMTS5, ZNF787, ZFP36L1, LMF2, FBRSL1, CTD-2135J3.4,
TMEM129, PFKL, TNRC18, RIC8A, TMEM250, STK25, VWF, TMEM109, SLC12A4, WASF2, TAF6, TNIP1, NDST1, B4GALT2, DCAF15, TCF3, SEMA3G, CIZ1, CPTP, NFIX, DOHH, AC255361.1, MEF2D, PRR12, CTBP1
